Organism: Drosophila melanogaster
Source: Gene Ontology annotations
Aspect: biological process
Evidence codes: IMP mutant phenotype

Genes annotated directly (1):
- Ktl (Kctd12-like): involved in, IMP PMID:24830553

GO term: negative regulation of locomotion involved in locomotory behavior
Any process that decreases the frequency, rate, or extent of the self-propelled movement of a cell or organism from one location to another in a behavioral context; the aspect of locomotory behavior having to do with movement.
Identifier: GO:0090327
Parent terms: is a negative regulation of locomotion; is a negative regulation of behavior; is a regulation of locomotion involved in locomotory behavior
Regulates: negatively regulates locomotion involved in locomotory behavior
